# positive regulation of dopamine secretion (GO:0033603)

Organism: Homo sapiens
Source: miEAA, GO Annotations indirect mature

microRNAs (67):
hsa-miR-4304 hsa-miR-190a-3p hsa-miR-6878-5p hsa-miR-96-5p hsa-miR-302d-5p hsa-miR-4292 hsa-miR-448 hsa-miR-507 hsa-miR-3192-5p hsa-miR-548an hsa-miR-1468-3p hsa-miR-4499 hsa-miR-557 hsa-miR-6775-3p hsa-miR-30c-2-3p hsa-miR-33a-3p hsa-miR-2116-5p hsa-miR-548g-5p hsa-miR-6788-5p hsa-miR-4307 hsa-miR-6873-5p hsa-miR-409-3p hsa-miR-548aj-5p hsa-miR-4255 hsa-miR-4789-3p
hsa-miR-548e-5p hsa-miR-603 hsa-miR-133a-5p hsa-miR-5583-5p hsa-miR-8485 hsa-miR-22-5p hsa-miR-4282 hsa-miR-19b-3p hsa-miR-362-3p hsa-miR-3680-3p hsa-miR-6731-5p hsa-miR-6791-5p hsa-miR-548f-5p hsa-miR-3124-3p hsa-miR-548x-5p hsa-miR-499b-5p hsa-miR-7-5p hsa-miR-30c-1-3p hsa-miR-8066 hsa-miR-9-5p hsa-miR-514b-5p hsa-miR-302b-5p hsa-miR-140-3p hsa-miR-1291 hsa-miR-329-3p
hsa-miR-4724-5p hsa-miR-153-3p hsa-miR-450b-5p hsa-miR-1912-3p hsa-miR-129-5p hsa-miR-466 hsa-miR-548aw hsa-miR-4672 hsa-miR-19a-3p hsa-miR-8085 hsa-miR-410-3p hsa-miR-5011-5p hsa-miR-128-3p hsa-miR-3941 hsa-miR-148b-3p hsa-miR-3129-3p hsa-miR-1295b-5p
